CCAAT-binding factor complex
Canis lupus familiaris, Gene Ontology annotations

A heteromeric transcription factor complex that binds to the CCAAT-box upstream of promoters; functions as both an activator and a repressor, depending on its interacting cofactors. Typically trimeric consisting of NFYA, NFYB and NFYC subunits. In Saccharomyces, it activates the transcription of genes in response to growth in a nonfermentable carbon source and consists of four known subunits: HAP2, HAP3, HAP4 and HAP5.

Identifier: GO:0016602
Parent terms: is a RNA polymerase II transcription regulator complex
Aspect: cellular component
Evidence codes: IBA biological aspect of ancestor; IEA electronic annotation

Genes annotated directly (4):
- NFYC (nuclear transcription factor Y subunit gamma): part of, IEA
- NFYB (nuclear transcription factor Y subunit beta): part of, IEA; IBA
- NFYA (nuclear transcription factor Y subunit alpha): part of, IEA
- ING2 (inhibitor of growth family member 2): part of, IEA
